Relations of Homo sapiens PCDHGB1 in curated interaction databases, through Pathway Commons

PCDHGB1 interacts with ACOT9 (IntAct/BioGRID) [PMID 28514442]; ADGRL1 (IntAct/BioGRID) [PMID 28514442, 33961781]; ALG5 (IntAct/BioGRID) [PMID 28514442, 33961781]; ARF6 (BioGRID) [PMID 34079125]; ARL8B (IntAct/BioGRID) [PMID 28514442]; ATP2B2 (IntAct/BioGRID) [PMID 28514442, 33961781]; ATP2B4 (IntAct/BioGRID) [PMID 28514442, 33961781]; ATP7A (BioGRID) [PMID 33961781]; ATP7B (IntAct/BioGRID) [PMID 28514442, 33961781]; C2CD2L (IntAct/BioGRID) [PMID 28514442]; C3orf33 (IntAct/BioGRID) [PMID 28514442, 33961781]; CDH3 (IntAct/BioGRID) [PMID 28514442, 33961781]; CDON (IntAct/BioGRID) [PMID 28514442, 33961781]; CELSR1 (IntAct/BioGRID) [PMID 28514442, 33961781]; CELSR2 (IntAct/BioGRID) [PMID 28514442, 33961781]; CELSR3 (IntAct/BioGRID) [PMID 28514442, 33961781]; CENPN (IntAct/BioGRID) [PMID 28514442, 33961781]; CNTN1 (IntAct/BioGRID) [PMID 28514442, 33961781]; DCHS1 (IntAct/BioGRID) [PMID 28514442, 33961781]; DNAJC19 (IntAct/BioGRID) [PMID 28514442]; FAM171A1 (IntAct/BioGRID) [PMID 28514442, 33961781]; FAM171A2 (IntAct/BioGRID) [PMID 28514442, 33961781]; FAR2 (IntAct/BioGRID) [PMID 28514442, 33961781]; FAT4 (IntAct/BioGRID) [PMID 28514442, 33961781]; FGFRL1 (IntAct/BioGRID) [PMID 28514442].
PCDHGB1 interacts with FLT4 (IntAct/BioGRID) [PMID 28514442, 33961781]; FREM2 (IntAct/BioGRID) [PMID 28514442, 33961781]; GPD2 (IntAct/BioGRID) [PMID 28514442]; HNRNPL (BioGRID) [PMID 28611215]; HTT (IntAct) [PMID 32814053]; ITFG1 (IntAct/BioGRID) [PMID 28514442, 33961781]; LEMD3 (IntAct/BioGRID) [PMID 28514442, 33961781]; LRFN1 (IntAct/BioGRID) [PMID 28514442, 33961781]; NEK4 (IntAct/BioGRID) [PMID 28514442]; NEK7 (IntAct/BioGRID) [PMID 28514442]; NLRX1 (IntAct/BioGRID) [PMID 28514442, 33961781]; NRP2 (IntAct/BioGRID) [PMID 28514442]; OPA3 (IntAct/BioGRID) [PMID 28514442, 33961781]; PCDH10 (IntAct/BioGRID) [PMID 28514442, 33961781]; PCDH18 (IntAct/BioGRID) [PMID 28514442, 33961781]; PCDH19 (IntAct/BioGRID) [PMID 28514442, 33961781]; PCDH20 (IntAct/BioGRID) [PMID 28514442, 33961781]; PCDH7 (IntAct/BioGRID) [PMID 28514442, 33961781]; PCDH9 (IntAct/BioGRID) [PMID 28514442, 33961781]; PCDHB16 (IntAct/BioGRID) [PMID 28514442, 33961781]; PCDHB2 (IntAct/BioGRID) [PMID 28514442, 33961781]; PCDHGA11 (IntAct/BioGRID) [PMID 28514442, 33961781]; PCDHGA12 (IntAct/BioGRID) [PMID 28514442, 33961781]; PCDHGA7 (IntAct/BioGRID) [PMID 28514442, 33961781]; PCDHGA9 (IntAct/BioGRID) [PMID 28514442, 33961781].
PCDHGB1 interacts with PCDHGB2 (IntAct/BioGRID) [PMID 28514442, 33961781]; PCDHGB3 (IntAct/BioGRID) [PMID 28514442, 33961781]; PCDHGB4 (IntAct/BioGRID) [PMID 28514442, 33961781]; PCDHGB5 (IntAct/BioGRID) [PMID 28514442, 33961781]; PCDHGC3 (IntAct/BioGRID) [PMID 28514442, 33961781]; PCDHGC4 (IntAct/BioGRID) [PMID 28514442, 33961781]; PDK1 (BioGRID) [PMID 33961781]; PKN3 (IntAct/BioGRID) [PMID 28514442, 33961781]; PKP2 (IntAct/BioGRID) [PMID 28514442]; PODXL2 (IntAct/BioGRID) [PMID 28514442, 33961781]; PTPRF (IntAct/BioGRID) [PMID 28514442, 33961781]; PTPRK (IntAct/BioGRID) [PMID 28514442, 33961781]; PTPRS (IntAct/BioGRID) [PMID 28514442, 33961781]; PTPRU (IntAct/BioGRID) [PMID 28514442, 33961781]; RPL23 (IntAct/BioGRID) [PMID 28514442, 33961781]; SDCBP (IntAct/BioGRID) [PMID 28514442, 33961781]; SDK2 (IntAct/BioGRID) [PMID 28514442, 33961781]; SPECC1 (IntAct/BioGRID) [PMID 28514442, 33961781]; TMTC2 (IntAct/BioGRID) [PMID 28514442, 33961781]; TNFSF9 (IntAct/BioGRID) [PMID 28514442, 33961781]; TRAPPC5 (IntAct/BioGRID) [PMID 28514442]; TRIM54 (IntAct/BioGRID) [PMID 31391242]; TTC28 (IntAct/BioGRID) [PMID 28514442, 33961781]; USP30 (IntAct/BioGRID) [PMID 28514442, 33961781]; WFS1 (IntAct) [PMID 32814053].